Gene set: dcaf7
Species: Danio rerio
Database: FishEnrichr library GO Biological Process 2018
Set type: genes annotated to a Gene Ontology biological process

Genes (53):
- acvr1l (activin A receptor, type 1 like)
- and1 (actinodin1)
- and2 (actinodin2)
- b3gat3 (beta-1,3-glucuronyltransferase 3 (glucuronosyltransferase I))
- barx1 (BARX homeobox 1)
- bcan (brevican)
- casr (calcium sensing receptor)
- chd7 (chromodomain helicase DNA binding protein 7)
- cmn (calymmin)
- col1a2 (collagen, type I, alpha 2)
- col27a1a (collagen, type XXVII, alpha 1a)
- col27a1b (collagen, type XXVII, alpha 1b)
- ctsk (cathepsin K)
- dlx5a (distal-less homeobox 5a)
- eda (ectodysplasin A)
- edn1 (endothelin 1)
- ext2 (exostosin glycosyltransferase 2)
- faf1 (Fas associated factor 1)
- foxd3 (forkhead box D3)
- foxl1 (forkhead box L1)
- gnptab (N-acetylglucosamine-1-phosphate transferase subunits alpha and beta)
- grem2b (gremlin 2, DAN family BMP antagonist b)
- hoxb4a (homeobox B4a)
- hoxc4a (homeobox C4a)
- igfbp3 (insulin like growth factor binding protein 3)
- inka1a (inka box actin regulator 1a)
- itpr3 (inositol 1,4,5-trisphosphate receptor, type 3)
- kat6a (lysine acetyltransferase 6A)
- myhz2 (myosin, heavy polypeptide 2, fast muscle specific)
- nr5a2 (nuclear receptor subfamily 5, group A, member 2)
- nsd2 (nuclear receptor binding SET domain protein 2)
- polr1c (RNA polymerase I and III subunit C)
- polr1d (RNA polymerase I and III subunit D)
- rdh1 (retinol dehydrogenase 1)
- runx2b (RUNX family transcription factor 2b)
- scfd1 (sec1 family domain containing 1)
- sec23a (Sec23 homolog A, coat complex II component)
- sec23b (SEC23 homolog B, coat complex II component)
- sema3d (sema domain, immunoglobulin domain (Ig), short basic domain, secreted, (semaphorin) 3D)
- skia (SKI proto-oncogene a)
- skib (SKI proto-oncogene b)
- slc35b2 (solute carrier family 35 member B2)
- smo (smoothened, frizzled class receptor)
- sox9a (SRY-box transcription factor 9a)
- sox9b (SRY-box transcription factor 9b)
- sparc (secreted protein, acidic, cysteine-rich (osteonectin))
- spp1 (secreted phosphoprotein 1)
- ucmab (upper zone of growth plate and cartilage matrix associated b)
- vcana (versican a)
- vcanb (versican b)
- wnt9a (wingless-type MMTV integration site family, member 9A)
- wwtr1 (WW domain containing transcription regulator 1)
- xpr1b (xenotropic and polytropic retrovirus receptor 1b)
